Absent Vibrissae (MP:0001284)
Mus musculus, Enrichr library KOMP2 Mouse Phenotypes 2022

Set type: genes associated with a phenotype
Resource: https://www.mousephenotype.org/

Genes (33):
- Trim39 (tripartite motif-containing 39)
- Nap1l5 (nucleosome assembly protein 1-like 5)
- Tbl1xr1 (Tbl1x/y related 1)
- Pdpn (podoplanin)
- Mcub (mitochondrial calcium uniporter dominant negative beta subunit)
- Frrs1l (ferric-chelate reductase 1 like)
- Ascl4 (achaete-scute family bHLH transcription factor 4)
- Vps26c (VPS26 endosomal protein sorting factor C)
- Cib3 (calcium and integrin binding family member 3)
- Sec63 (SEC63 homolog, protein translocation regulator)
- Clec3a (C-type lectin domain family 3, member a)
- Nacc1 (nucleus accumbens associated 1, BEN and BTB (POZ) domain containing)
- Hr (Hr, lysine demethylase and nuclear receptor corepressor)
- Eef1b2 (eukaryotic translation elongation factor 1 beta 2)
- Barx2 (BarH-like homeobox 2)
- Tmem150b (transmembrane protein 150B)
- Slc52a2 (solute carrier protein 52, member 2)
- Nup153 (nucleoporin 153)
- Gpr34 (G protein-coupled receptor 34)
- Riiad1 (regulatory subunit of type II PKA R-subunit (RIIa) domain containing 1)
- Cimap1d (CIMAP1 family member D)
- Ficd (FIC domain containing)
- Trmt10b (tRNA methyltransferase 10B)
- Dgat2l6 (diacylglycerol O-acyltransferase 2-like 6)
- Adamtsl4 (ADAMTS-like 4)
- Kctd17 (potassium channel tetramerisation domain containing 17)
- Utp4 (UTP4 small subunit processome component)
- Pmpca (peptidase (mitochondrial processing) alpha)
- Hnrnph2 (heterogeneous nuclear ribonucleoprotein H2)
- Rel (Rel proto-oncogene, NFKB subunit)
- Ripk3 (receptor-interacting serine-threonine kinase 3)
- Dok6 (docking protein 6)
- Atp2b1 (ATPase, Ca++ transporting, plasma membrane 1)
